MKN45
Homo sapiens, Harmonizome dataset GDSC Cell Line Gene Expression Profiles

Human gastric adenocarcinoma, established from the poorly differentiated adenocarcinoma of the stomach (medullary type) of a 62-year-old woman. (BRENDA Tissue and Enzyme Source Ontology, BTO_0001225)

Set type: cell line
Association: gene-cell line associations by differential expression of gene across cell lines
Measurement: gene expression by microarray

High expression (175):
LIN7C, CHORDC1, LGR4, PAK1, CAPZA2, NEK4, ST7, CYP2C18, CAPN5, ANKRD49, JRKL, TES, PECR, RAB21, CARF, B3GALT5, CEP295, GALNT7, CDC50A, UGT2B15, TSPAN3, ABO, DYRK2, MED17, ING3,
BAIAP2L2, UPK1B, MET, AGPAT2, B4GALT4, COX11, MCCC2, MANSC1, LIG4, HKDC1, CEACAM5, RPE, POF1B, RAB22A, TNFRSF10D, TSPAN12, TYW1, SCRN3, GALNT4, CBR4, TSGA10, ARSL, TMEM168, TM9SF3, SLC15A1,
CUL4A, SLK, RNASE4, PLS1, TAF1D, LPCAT3, AIMP1, IGFBP1, MIA2, LSM8, RMND5A, SPAG16, FBXL14, F5, BCL2L14, TMED7, N4BP2L2-IT2, CAND1, C4BPA, ZFC3H1, SERPINA4, EPS8, VDAC1, FUT4, MYBPC1,
BECN1, LPIN2, LRRC31, ADH6, MRE11, PCID2, CYP2C9, CYP2C19, THAP12, NUMB, WNT16, CLCA3P, SPAG1, GSPT2, PSPH, ZSCAN16, SC5D, ITPKA, FAM3C, CACNA1D, SCN8A, MYO7A, DNAJC12, MAP2K6, CIDEC,
L3MBTL1, GIPC2, ZFX, ENTPD5, PIGA, SAR1B, SLC9D1, GFPT1, SPR, SEPHS2, ACSM3, PLEKHA1, PSMD9, EEF1E1, ANKRD10, SNX19, SLC38A4, COMMD10, TM9SF2, ITPRID2, SRSF8, HMGCS2, MDM2, APOBEC1, GMDS,
SGK2, CEACAM6, MECOM, SOSTDC1, XK, MBNL2, TBC1D15, TOX3, FN3K, CNIH1, SPINK1, EIF2S3, ANXA10, LGALS4, SIRT1, PFKFB2, MDFIC, IFNGR2, CTSE, CYP4F12, KNL1, KLHL27, CLIC1, LNPEP, LZTFL1,
ZNF419, GFUS, SLC39A9, TSPAN8, ZNF24, HOXD1, RPRD1A, NHEJ1, DNAJC10, GOLGA8B, NEB, HNMT, EXD2, FPGT, PTENP1, ACAD8, RDH11, MYO1A, ERO1A, MTMR11, RPP38, FOXJ1, CYP2B6, RPF1, YEATS4

Low expression (226):
FHIP2B, MPG, LUC7L, KLHDC4, PPP6C, MTRF1L, MRPL33, JMJD4, GUK1, GSTZ1, QTGAL, CYB5R3, CHMP1A, SNAP29, FBLN1, HCFC1R1, MPP2, RPL27A, GIT2, BABAM2, HPN, RNPS1, LZTR1, MPO, HPS5,
PPP6R2, AMPD2, CSNK1E, TYRO3, ALCAM, APOL3, RHOBTB2, HMGN2, OLFML2B, THAP7, TOM1, OLFML2A, WDR26, FLNA, PDCL, MMP24, MLST8, PLA2G6, LSP1, SRRM2, GPN1, ELOC, ADAM5, BCORL1, GPN3,
RAB3GAP2, OGG1, ST3GAL4, ADD1, TAF13, CYB5R1, PANK2, UBAP2, ASCC2, TELO2, E4F1, CNTRL, BMP8A, FKBP15, CHST12, TRAF3IP3, VPS16, KIR2DL5A, PKD1, BRAP, IGHD, GBX2, CSPP1, DSE, PWP1,
CDC25B, TNPO3, NDUFB2, PCNX2, CBX5, CUTA, NTN3, DEAF1, NUP62, HDAC2, TAF10, TAL1, PPM1F, P3H4, MEF2D, FBXO11, NIPSNAP1, SGSM3, EMC8, TESK1, AHCYL1, STRADA, FUZ, ROGDI, NEU1,
CDK16, IGHM, TEF, YWHAQ, ZNF282, MEG3, PRPF4, TNFRSF14, HLA-DQB2, LGALS2, GALK1, CHRNA4, CCNF, GNAI3, SSH1, SLC23A2, IL17B, UBE2K, AKT2, ZC3H3, SLC75A1, CPA2, SLC2A3, TSPAN4, UBE2NL,
RAB11FIP3, MAP3K3, GNG7, BICD2, FLRT2, ARL6IP4, RRM1, RBX1, HEG1, SH3BP2, UBN1, PRPF8, TRIOBP, CENPT, SMAD4, STUB1, VPS39, THPO, MDC1, CACNB3, TRIM17, PRKAR2B, NUDT18, SEC14L1, HSD17B14,
CCDC25, BMPER, PSMD13, CTIF, TAF6, PEMT, MOSPD3, PARP3, USP10, TUBA1B, DUT, KCTD2, RNF24, MICAL1, FEZ2, CKS2, PSMF1, TCF25, ATP6V0C, FKBP8, ARF5, RTN1, ZNF672, MTR, TRAFD1,
LY86, NSFL1C, HNRNPDL, ROM1, MXRA8, POLD1, POLR2L, NAP1L4, AUH, MPHOSPH9, MED22, CABIN1, FRMPD1, MAP4K1, SERF2, PEX26, SIRT3, SPG7, MGRN1, CNOT4, GTPBP1, HLA-DQA1, ARID1A, NPAT, PTDSS2,
MSRB1, MTMR3, RAB3IL1, CHRNB1, GTF3C2, TUT1, NFX1, ZNF580, PICK1, GMEB2, H1-3, PITPNB, NTAN1, CEP170, TUBG1, PAICS, AKT3, POT1, PRDM4, ATP5ME, ASIC1, NR2E3, CEP135, PHLPP2, ID3,
S100A9
